Organism: Homo sapiens
Source: Gene Ontology annotations
Aspect: molecular function
Evidence codes: IDA direct assay

Genes annotated directly (1):
- ENPP3 (ectonucleotide pyrophosphatase/phosphodiesterase 3): enables, IDA PMID:12846830

GO term: bis(5'-adenosyl)-pentaphosphatase activity
Catalysis of the reaction: P1-P6-bis(5'-adenosyl) pentaphosphate + H2O = AMP + adenosine 5'-tetraphosphate.
Identifier: GO:0034432
Synonyms: AP(5)A hydrolase activity; AP-5-A hydrolase activity; AP5A hydrolase activity; Ap5a pyrophosphohydrolase activity; diadenosine 5',5'''-P1,P6-pentaphosphate hydrolase activity
Parent terms: is a pyrophosphatase activity
